GO term: trans-2-enoyl-CoA reductase (NADPH) activity
Species: Macaca mulatta
Database: Gene Ontology annotations
Description: Catalysis of the reaction: acyl-CoA + NADP+ = trans-2,3-dehydroacyl-CoA + NADPH + H+.
Identifier: GO:0019166
Parent terms: is a oxidoreductase activity, acting on the CH-CH group of donors, NAD or NADP as acceptor
Aspect: molecular function
Evidence codes: IBA biological aspect of ancestor; IEA electronic annotation

Genes annotated directly (1):
- PECR (peroxisomal trans-2-enoyl-CoA reductase): enables, IBA; IEA
